premature menopause
Caenorhabditis elegans, Alliance of Genome Resources disease annotations

An ovarian dysfunction that is the loss of normal ovarian function before age 40.

Identifier: DOID:10787
Synonyms: menopause praecox
Parent terms: is a ovarian dysfunction
Evidence codes: IEA electronic annotation

Associated genes (3):
- abt-2 (ABC transporter domain-containing protein): marker via orthology, IEA based on Abca1 (Rno)
- polg-1 (DNA-directed DNA polymerase): implicated via orthology, IEA based on POLG (Hsa)
- hmgr-1 (3-hydroxy-3-methylglutaryl coenzyme A reductase): marker via orthology, IEA based on Hmgcr (Rno)
